Pathway: Wnt signaling, non-canonical pathway
Species: Homo sapiens
Database: Rat Genome Database Pathway Ontology annotations
Description: The non-canonical Wnt signaling pathway groups the various Wnt signaling routes that are beta-catenin-independent.
Identifier: PW:0000597
Parent terms: is a Wnt signaling pathway
Child terms with annotated genes: the Wnt/calcium signaling pathway (1); Wnt signaling, the planar cell polarity pathway (16)
Evidence codes: EXP inferred from experiment; ISO sequence orthology

Genes annotated directly (2):
- TMEM67 (transmembrane protein 67): ISO PMID:26035863
- WNT7A (Wnt family member 7A): ISO PMID:18567805

Genes annotated directly: EXP from PID (32):
- ARRB2 (arrestin beta 2)
- CAMK2A (calcium/calmodulin dependent protein kinase II alpha)
- CDC42 (cell division cycle 42)
- CHD7 (chromodomain helicase DNA binding protein 7)
- CSNK1A1 (casein kinase 1 alpha 1)
- CTHRC1 (collagen triple helix repeat containing 1)
- DAAM1 (dishevelled associated activator of morphogenesis 1)
- DVL1 (dishevelled segment polarity protein 1)
- DVL2 (dishevelled segment polarity protein 2)
- DVL3 (dishevelled segment polarity protein 3)
- FLNA (filamin A)
- FZD2 (frizzled class receptor 2)
- FZD5 (frizzled class receptor 5)
- FZD6 (frizzled class receptor 6)
- FZD7 (frizzled class receptor 7)
- MAP3K7 (mitogen-activated protein kinase kinase kinase 7)
- MAPK10 (mitogen-activated protein kinase 10)
- MAPK8 (mitogen-activated protein kinase 8)
- MAPK9 (mitogen-activated protein kinase 9)
- NFATC2 (nuclear factor of activated T cells 2)
- NLK (nemo like kinase)
- PPARG (peroxisome proliferator activated receptor gamma)
- PRKCZ (protein kinase C zeta)
- RAC1 (Rac family small GTPase 1)
- RHOA (ras homolog family member A)
- ROCK1 (Rho associated coiled-coil containing protein kinase 1)
- ROR2 (ROR family WNT receptor 2)
- SETDB1 (SET domain bifurcated histone lysine methyltransferase 1)
- TAB1 (TGF-beta activated kinase 1 (MAP3K7) binding protein 1)
- TAB2 (TGF-beta activated kinase 1 (MAP3K7) binding protein 2)
- WNT5A (Wnt family member 5A)
- YES1 (YES proto-oncogene 1, Src family tyrosine kinase)

Further genes annotated to more specific terms (10):
- PTK7 (protein tyrosine kinase 7 (inactive))
- WNT7B (Wnt family member 7B)
- SCRIB (scribble planar cell polarity protein)
- CELSR1 (cadherin EGF LAG seven-pass G-type receptor 1)
- VANGL2 (VANGL planar cell polarity protein 2)
- FZD9 (frizzled class receptor 9)
- PRICKLE2 (prickle planar cell polarity protein 2)
- PRICKLE1 (prickle planar cell polarity protein 1)
- FZD3 (frizzled class receptor 3)
- WNT11 (Wnt family member 11)
